Organism: Caenorhabditis elegans
Source: WormBase anatomy annotations

Genes expressed here (25):
- acr-15 (Acetylcholine receptor subunit alpha-type acr-15): WBPaper00028761
- acr-16 (Acetylcholine receptor subunit alpha-type acr-16): WBPaper00028761
- ceh-24 (Homeobox protein ceh-24): WBPaper00003015; WBPaper00050847; WBPaper00052967; 2 more | enriched, WBPaper00061340
- cho-1 (High-affinity choline transporter 1): WBPaper00049020; WBPaper00060815
- dma-1 (LRRCT domain-containing protein): enriched, WBPaper00061340 | uncertain, WBPaper00040470
- dop-2 (Dopamine receptor 2): WBPaper00006180; WBPaper00060815
- fax-1 (Nuclear hormone receptor family member fax-1): WBPaper00026828 | enriched, WBPaper00061340
- glr-4 (GLutamate Receptor family (AMPA)): WBPaper00004567; WBPaper00060815
- glr-5 (GLutamate Receptor family (AMPA)): WBPaper00004567 | enriched, WBPaper00061340
- grk-2 (G protein-coupled receptor kinase 2): WBPaper00053144
- inx-12 (Innexin-12): WBPaper00034741
- inx-9 (Innexin): WBPaper00034741
- lin-41 (Protein lin-41): WBPaper00061922
- nmr-1 (LITAF domain-containing protein): WBPaper00060815
- rig-6 (Contactin rig-6): WBPaper00033047 | enriched, WBPaper00061340
- sax-3 (Protein sax-3): WBPaper00002997; WBPaper00060815
- ser-2 (G-protein coupled receptors family 1 profile domain-containing protein;Tyramine receptor Ser-2): WBPaper00060815
- syg-1 (Ig-like domain-containing protein;Synaptogenesis protein syg-1): WBPaper00033047 | enriched, WBPaper00061340
- tmc-1 (Transmembrane channel-like protein 1): WBPaper00046467 | enriched, WBPaper00061340
- unc-17 (Vesicular acetylcholine transporter unc-17): WBPaper00049020
- unc-29 (Acetylcholine receptor subunit beta-type unc-29): uncertain, WBPaper00042229
- unc-42 (Homeobox protein unc-42): WBPaper00003555; WBPaper00049020; WBPaper00060123; 2 more | enriched, WBPaper00061340
- unc-7 (Innexin;Innexin unc-7): WBPaper00034741 | enriched, WBPaper00061340
- unc-9 (Innexin;Innexin unc-9): WBPaper00034741
- vab-8 (Kinesin-like protein vab-8): WBPaper00003058 | enriched, WBPaper00061340

Genes expressed here: WBPaper00060123 (12):
- ceh-100 (Homeobox domain-containing protein)
- ceh-21 (Homeobox protein ceh-21)
- ceh-30 (Homeobox protein ceh-30)
- ceh-38 (Homeobox protein ceh-38;One cut domain family member)
- ceh-39 (Homeobox protein ceh-39)
- ceh-41 (Homeobox domain-containing protein)
- ceh-44 (Homeobox protein cut-like ceh-44)
- ceh-58 (Homeobox domain-containing protein)
- ceh-74 (Homeobox domain-containing protein)
- ceh-82 (Homeobox domain-containing protein)
- ceh-88 (Homeobox domain-containing protein)
- zag-1 (Zinc finger E-box-binding homeobox protein zag-1)

Genes expressed here: WBPaper00060123 | enriched, WBPaper00061340 (4):
lim-4, ceh-48, zfh-2, ceh-89

Genes expressed here: enriched, WBPaper00061340 (285):
aat-3, abhd-11.1, acc-1, acd-3, acp-7, acr-12, acr-2, apl-1, apm-3, aps-2, argk-1, arrd-25, atgp-1, attf-4, B0041.11, B0563.6, ben-1, bkip-1, C03A3.1, C03B1.6, C05C12.1, C06E4.2, C09B8.8, C13F10.1, C14B1.3,
C15C8.5, C15H9.3, C18D1.2, C24H10.2, C25E10.5, C25F9.11, C27B7.9, C29H12.6, C31H1.1, C31H5.5, C32B5.13, C35C5.10, C42D4.18, C47D12.5, C50D2.2, C50E3.6, C54D10.5, C54E10.6, C55C3.8, calf-1, cank-26, casy-1, catp-5, cccp-1, ccdc-149,
cdh-8, cdh-9, cdk-5, ceh-5, cfz-2, cla-1, clip-1, col-91, cpg-4, cpr-4, ctbp-1, dmsr-8, dyb-1, E02A10.3, eat-16, egl-21, egl-30, eva-1, F07A5.4, F08F8.6, F10E7.9, F11C1.7, F13E9.11, F14B6.2, F15G9.1,
F15H10.7, F16F9.1, F23A7.1, F28E10.1, F28F9.2, F29C6.1, F30A10.3, F32B5.2, F32D1.3, F33A8.7, F36H1.11, F38B2.4, F39B2.3, F43G6.4, F45E1.1, F46B6.2, F46H5.3, F52B10.3, F54E4.3, F56F10.2, F58H1.5, F59A1.11, fbxa-141, fbxa-167, fbxa-54,
fbxb-14, fbxb-38, fkb-8, fmi-1, fox-1, ftt-2, gar-2, glb-2, glb-32, glb-33, gogo-1, golg-4, gpb-1, gpc-2, gpr-158, gsa-1, H01G02.3, H10D18.1, H10E21.5, H11E01.3, hbl-1, heri-1, hil-7, his-37, his-41,
hlh-13, hot-1, hst-3.2, hum-5, igcm-4, ins-13, jip-1, jkk-1, jnk-1, K01F9.2, K10G9.2, klp-3, kpc-1, kxd-1, lad-2, lfi-1, lgc-47, lim-9, lin-10, lin-2, lmtr-2, lntl-1, lron-13, lron-3, lrp-2,
ltah-1.2, lury-1, M163.11, mab-20, madd-4, math-15, max-1, mdl-1, mgl-1, mkk-4, mnm-2, mnr-1, mrpl-45, msra-1, ncs-2, nhx-2, nhx-5, nlf-1, nlp-57, nmtn-1, nsf-1, nssp-23, nssp-30, nssp-84, ntfc-1,
ntr-2, oops-1, oxy-5, par-3, parg-2, pbo-5, pcdr-1, pdfr-1, pfn-1, pigx-1, pkc-1, plx-2, pmk-2, pod-1, ppk-2, prmn-1, ptrg-1, R02F2.1, R02F2.8, R09A8.9, R10D12.8, R10E4.6, R12G8.1, rab-19, rabi-1,
rbf-1, ric-19, ric-4, rig-1, rig-5, rpb-9, rpm-1, saeg-1, sbt-1, ser-6, slo-2, smvt-1, sng-1, soem-1, sol-2, sor-1, srw-43, stn-1, str-102, svop-1, syd-1, T04F8.9, T07F8.1, T08B1.4, T10B5.4,
T24C2.5, T28D6.4, tam-1, tbc-7, tent-5, toca-1, tppp-1, tsp-14, tsp-20, tspo-1, twk-13, tyr-1, tyra-2, ugt-50, uig-1, ule-2, unc-10, unc-115, unc-24, unc-38, unc-41, unc-6, unc-69, unc-75, unc-76,
vab-23, vhp-1, vps-37, W01F3.2, W04G5.8, Y106G6G.2, Y14H12A.1, Y17G7B.22, Y34D9A.8, Y44E3A.1, Y47D3A.13, Y47D3A.20, Y47H9B.2, Y51H4A.1, Y54E10BL.3, Y54G11A.14, Y54G2A.26, Y57G11C.22, Y71G12B.18, Y71G12B.23, Y73F8A.5, ZC239.16, ZC443.2, ZC443.3, ZC443.4,
ZC449.4, ZC487.1, ZC581.10, ZC581.3, zchc-1A, zhp-3, ZK1010.10, ZK287.1, ZK673.11, ZK742.6

Structure: SIBDR
Receives a few synapses in the ring, has a posteriorly directed process that runs sublaterally
Identifier: WBbt:0004979
Parent terms: is a lateral ganglion right neuron; is a SIB; is a head neuron
